Organism: Homo sapiens
Source: DisGeNET, curated associations
Class: Disease or Syndrome

Associated genes (35):
- AGTR2 (angiotensin II receptor type 2): score 0.30; CTD; 1 papers
- AMELY (amelogenin Y-linked): score 0.30; CTD; 1 papers
- ANG (angiogenin): score 0.30; CTD; 1 papers
- C1QB (complement C1q B chain): score 0.30; CTD; 1 papers
- CACNB3 (calcium voltage-gated channel auxiliary subunit beta 3): score 0.30; CTD; 1 papers
- MS4A1 (membrane spanning 4-domains A1): score 0.30; CTD; 1 papers
- CDH3 (cadherin 3): score 0.30; CTD; 1 papers
- COL11A1 (collagen type XI alpha 1 chain): score 0.30; CTD; 1 papers
- CYP17A1 (cytochrome P450 family 17 subfamily A member 1): score 0.30; CTD; 1 papers
- CFD (complement factor D): score 0.30; CTD; 1 papers
- GABRA1 (gamma-aminobutyric acid type A receptor subunit alpha1): score 0.30; CTD; 1 papers
- GPR34 (G protein-coupled receptor 34): score 0.30; CTD; 1 papers
- IHH (Indian hedgehog signaling molecule): score 0.30; CTD; 1 papers
- MFAP2 (microfibril associated protein 2): score 0.30; CTD; 1 papers
- NFKB1 (nuclear factor kappa B subunit 1): score 0.30; CTD; 1 papers
- PRKN (parkin RBR E3 ubiquitin protein ligase): score 0.30; CTD; 1 papers
- PEX14 (peroxisomal biogenesis factor 14): score 0.30; CTD; 1 papers
- PTGER4 (prostaglandin E receptor 4): score 0.30; CTD; 1 papers
- PTGS1 (prostaglandin-endoperoxide synthase 1): score 0.30; CTD; 1 papers
- RPL5 (ribosomal protein L5): score 0.30; CTD; 1 papers
- SFRP4 (secreted frizzled related protein 4): score 0.30; CTD; 1 papers
- NR2F1 (nuclear receptor subfamily 2 group F member 1): score 0.30; CTD; 1 papers
- TMOD1 (tropomodulin 1): score 0.30; CTD; 1 papers
- MADCAM1 (mucosal vascular addressin cell adhesion molecule 1): score 0.30; CTD; 1 papers
- NMT2 (N-myristoyltransferase 2): score 0.30; CTD; 1 papers
- NXPH2 (neurexophilin 2): score 0.30; CTD; 1 papers
- TMEM59L (transmembrane protein 59 like): score 0.30; CTD; 1 papers
- TMBIM4 (transmembrane BAX inhibitor motif containing 4): score 0.30; CTD; 1 papers
- MAGOHB (mago homolog B, exon junction complex subunit): score 0.30; CTD; 1 papers
- IARS2 (isoleucyl-tRNA synthetase 2, mitochondrial): score 0.30; CTD; 1 papers
- GKN1 (gastrokine 1): score 0.30; CTD; 1 papers
- TIMD4 (T cell immunoglobulin and mucin domain containing 4): score 0.30; CTD; 1 papers
- FGD2 (FYVE, RhoGEF and PH domain containing 2): score 0.30; CTD; 1 papers
- ATP6V0D2 (ATPase H+ transporting V0 subunit d2): score 0.30; CTD; 1 papers
- UOX (urate oxidase (pseudogene)): score 0.30; CTD; 1 papers

Disease: Corpus Luteum Cyst
UMLS: C0010093
